Organism: Homo sapiens
Source: Harmonizome dataset Pathway Commons Protein-Protein Interactions
Set type: interacting protein
Association: protein-protein associations from low-throughput or high-throughput protein-protein interaction data
Measurement: association by data aggregation

Genes (26):
GPC2, GPC1, APOA1, APOB, SDC1, SDC4, APOA4, APOC2, APOC3, SDC2, AGRN, MYOT, APOA2, RACK1, HSPG2, APOE, ACTN2, ZFYVE9, GPC6, SNAPIN, GPC4, SDC3, GPC3, GPC5, NMRK2,
UBC

Set: LRP12
low density lipoprotein receptor-related protein 12. This gene encodes a member of the low-density lipoprotein receptor related protein family. The product of this gene is a transmembrane protein that is differentially expressed in many cancer cells. Alternate splicing results in multiple transcript variants. [provided by RefSeq, Feb 2010] (NCBI Entrez Gene Database, 29967)
Link: http://www.ncbi.nlm.nih.gov/gene/29967
